Factor: GTF3C2 (general transcription factor IIIC subunit 2)
Species: Homo sapiens
Database: ChIP-Atlas target genes
Method: ChIP-seq peaks within 1 kb of the transcription start site, averaged over public experiments; at most 1,000 genes are listed

Genes ranked by mean peak score (1000):
CHMP6 AP2A2 NCAM2 SCAMP4 ADAT3 PRUNE1 MINDY1 CABLES2 HPS1 RFX1 TRABD ZNF839 FBXW5 C8G PPAN-P2RY11 PPAN CCNT1 MLLT1 C19orf25 HEXIM1 UNC93B1 MRPL54 APBA3 NDUFS7 SNUPN
PCCB CTPS1 RPL36 KDM4B NICN1 DOT1L UBE2V2 TRMT2A RANBP1 HEATR3 CLPP UIMC1 AP3B1 NCOA5 OR1F1 MAPK6 SMU1 RPS12 JADE2 CCNE1 FLNB KDSR SLC30A6 ZNF184 SETD7
PDCL RCC1 HMGN4 C9orf40 SH3PXD2B RPS6 TMEM214 WDR43 NID2 PSMG1 TOR1A NACC1 ILF2 MRPL39 REPS1 GTF2H4 ENSA SMARCD2 ELAVL1 PLEKHG2 SNU13 MTRNR2L2 PPP1R13B MRPL35 RHNO1
FOXM1 ZNF582 GABARAPL1 DYM ZNF638 ABHD3 TENT2 ADRM1 PPIL3 NIF3L1 RCN1 MTRNR2L8 SIRT4 CEP78 ARNT REXO5 ERI2 DEF8 PANK3 HDGFL3 GAB1 SAP30L EMC4 ARFGEF2 TMX4
LCMT1 RAB2A TERF2 CACNA1C RPL37A RAB5C ZBTB3 COX5A TAF1C FEM1A MRPL45 RNF24 CHD7 NOM1 RHEB ARRDC2 UBOX5 FASTKD5 USP45 FBXO31 DAGLB PIH1D1 ALDH16A1 USP13 NCAPH
CFAP418 H2BC10 CTR9 EZH2 SMARCC2 MUS81 PPP1R37 MVB12A SPAG4 DYNLRB1 PREB CLASP2 ZBTB35 E4F1 FUBP1 DNAJB4 ATP5MC1 PLPP2 NECTIN2 RABGEF1 SBDS RBM4B GNG7 ENOX1 MATR3
RPS29 KTN1 SLC25A16 SLC25A44 THOC2 TIA1 SCMH1 WBP4 ELF1 PCNA GPCPD1 TRMT1 COX19 KLHL5 POLG COL4A2 COL4A1 RAB3GAP2 FOSB EIF3CL EIF3C RAC1 BCAR3 TMUB2 TATDN1
NDUFB9 ASF1B MAFK HELLS GART PRC1 DPP9 DCT COX20 USP42 RNF187 HSPB1 ZNF93 RPN2 MROH8 DYNC2I1 ZNF34 KLF4 H2BC17 CD83 AKIRIN2 TOR1B GNPTAB ITPKC COQ8B
RASA4B DENND2B TIMM17A CCDC57 RPL41 MRAS ZNF724 H2AC17 ABCB8 GPSM2 DIMT1 RASA4 CHST15 ERCC1 ZFP82 NOL10 KCTD2 ATP5PD LASP1 PTCD2 MRPS27 RRP1B HSF2BP PFAS LSM5
LARP1 SEC11A MDFIC FRAT2 DMAC2 ADAR NDUFAF4 KLHL32 NIPA1 HDHD3 ADSL MAD2L1BP ACOT9 GTPBP2 UBE2D3 CISD2 TRAK2 STRADB H2BC11 ZNF343 RRBP1 FAM168B FKBPL HSCB CHEK2
JAGN1 PITPNA CBX1 PCBD2 SEC13 ZNF500 ZNF3 PDCL3 RAB11B ZZEF1 ELK3 CYB5D2 SBNO2 ICMT FAM8A1 XKR8 SLC25A38 ZFAND6 RBM12B LIMS1 CYRIB ZFAND1 TRAM2 SPRY1 RACK1
USP48 ZNF713 KLHDC4 C8orf76 RPL6 UROS BCCIP METTL26 IFT38 MTCL2 LTO1 PMM1 SLC35A5 ATG3 SLC35F2 VKORC1 SERTAD1 KIAA0513 GTF2H5 AP2S1 PAM16 HLA-E CDC42 KANSL2 MCM7
AP4M1 SMG8 RAB33B ATP5MG TPP2 RBIS PMS2 AIMP2 LSM14B EAPP VAT1 TMEM67 FLVCR1 COMMD1 CCT4 MOSPD3 GADD45GIP1 RNF213 MPV17L2 FNDC3B SH2B1 GEMIN6 DEXI VSTM2L AURKAIP1
TMEM37 COPS4 HNRNPLL AP3M2 NIPA2 RANBP6 FBXO7 MANBAL ZBTB5 ZNF788P RNF113A NDUFA1 RPLP0 ZNF775 RPL24 EXOSC8 TMED5 RAB35 RPF2 GTF2E2 RAB8A CPNE8 CUEDC1 ZNF799 WDR82
DDHD2 HLCS TBL3 TPRA1 MCM2 CUTC COX15 PSMD4 ECSIT LARS1 POLR3E PFKFB4 CNPPD1 TMEM161A SNRNP35 TMX2 MED19 RIN2 C20orf96 AURKB EEF1AKMT1 LTBP3 ECI1 POMK ZNF517
B4GALT7 UPP1 HIGD1A MADCAM1 BBS7 TRAPPC14 ZNF165 LYPLA2 HSPA6 POLR2B NOA1 CCDC42 RAB26 HINT3 GCHFR MED18 RNF168 MOB3A IZUMO4 CCNY RETREG2 SYT11 GON4L KLHL8 TMEM51
ATP6V0E1 SMCO4 FLCN GORAB ZMYM1 SLC9A7 SACM1L ZFHX2 FAM53C CDC25C BRAT1 ISYNA1 FUT8 CEBPB NPRL3 NUSAP1 PYROXD1 TSACC CCT3 SF1 ZSWIM7 TTC19 PPP6R3 TCF12 TRAPPC2
OFD1 KIF2C ZNF789 WIPI2 TYW1 TGIF1 NQO1 MDN1 TYW1B CAND2 ZNF843 CCDC107 MRPL15 TMPPE GLB1 PSMB6 NUMA1 LTA4H DENND6A UBASH3B KIF18B DDX39A IFT140 CRAMP1 KMT5A
HAX1 GSDMD TRIM28 MEX3C B4GAT1 FXR2 SCARA3 NR2C2AP ARHGEF12 NARS1 IKBIP ZNF675 SIAH2 SCCPDH TRMT61A MDM4 CNBP ANG SS18L2 AARSD1 ZNF85 ADNP2 PKD1L2 TLE2 SMS
HNRNPUL1 RELCH PIGN AGK RPGR EHD2 TIMM22 ANKRD12 RGS19 OPRL1 HEATR6 SLC29A2 GID8 DIDO1 TCP11L1 PRXL2C MYH9 ALAD LUC7L2 FMC1-LUC7L2 PIGU H2AC4 TAF2 RNASE4 SGIP1
WAC POLR2J3 CEP164 TRIM65 TRAF3IP2 MAGI1 ZNF77 KLHDC1 CYB561D1 ATP9A SSH1 PHF11 MMACHC CCDC163 DNASE2 RSL1D1 MDM2 ELMO2 DKK3 FBLN5 RIOX1 RRN3 SESTD1 SLC39A9 ERH
NUP85 CENPS-CORT CENPS ABCA1 ITPRIP VARS1 ABRAXAS2 PLLP OTULINL L3HYPDH JKAMP DPF2 MIER2 DNAJA3 XPO5 POLH MAP4K4 EFHD2 ARL4A HSF1 EYA3 PNN RNF122 TSTD2 NCBP1
ARPC3 FAABTP CSKMT C11orf98 TPK1 BMF RGPD2 RGPD1 COPS5 AGTRAP FAM161B COQ6 PIGX CEP19 VMP1 PTRH2 NDFIP1 VPS53 PSMB2 TMED8 SAMD15 QTGAL ATP6V1E1 SLC27A4 MTM1
APOBEC3D ATP11A GLYCTK UBE2L3 MTMR1 BRAP ACAD10 EXOSC3 TMEM52B UNC45A RRP1 RPL23A RAB34 TXN2 SNRPE RAD51 CSPP1 TLE4 POLR2J NCOA7 PRLR JAK2 PRKDC GRHL3 NEMF
LRTOMT DDX17 RAVER2 CIAO2A CEBPG ANKRD39 ATP5IF1 ATG4C GSTA4 GAN COG7 PHB2 SPA17 SIAE MAPK9 COPB2 ACTL6A DYNLT2 ERMARD ARSD SAR1A INTS1 GM2A ACTR1B PSAT1
STAT2 THOC7 ATXN7 PRKCA PXMP2 POLE MARCHF2 AGRN VWA8 RPS14 PGLS HERC5 HACE1 AKAP19 FOXK2 MTAP DMXL1 MFN1 GET4 MAGT1 TMEM237 NEIL2 CSE1L METTL23 JMJD6
PPP2R2A HEMK1 C3orf18 KCTD6 TMEM259 PDCD6 PPP1R8 SLC17A5 COQ5 MACROD1 TXNDC11 ZBTB6 YWHAE GHR CTH PLBD2 MCM4 PDPK1 MYO1C RND1 TPST1 AARS1 WDR76 MICA FBXO27
ZNF347 AP4S1 HHAT TMEM41A TOMM20 OSTF1 NMRK1 CREM LRP4 VPS11 RASL11A HS6ST3 DECR2 TMEM160 TMOD3 NDUFV3 ZNF655 MUC1 RER1 MORN1 SCAF11 ERCC3 RIF1 ZNF559-ZNF177 ZNF559
PUSL1 ACAP3 RPL39 ATMIN TERF1 FAM86B1 TADA2A ACACA CTF1 SHF TSEN34 MBOAT7 RNGTT KLHL7 ENTPD6 PDIA6 CPEB4 NOP2 EP400 PPP2R5D KPNA4 LIAT1 ADCK5 SERPINB6 KPNA6
NUDT15 FMC1 KIAA1549L TMEM179B EIF4B MRPL38 DDX19B UGGT1 ZNF786 AP1AR PYURF PIGY HERC3 RUFY2 MARCHF5 CPEB3 DDX21 CTSL PPEF1 CCDC126 SNX3 PRPSAP2 OIP5 RNF146 OTUD5
BCAT2 ANLN ACTR3 NRIP1 FLRT2 CRTAP CLCC1 DDA1 POFUT3 MORC3 INTS5 TPD52L2 ZER1 TPCN2 SERF2 ELL3 MREG XRCC2 DNAAF2 AP3S2 NR4A1 FAM86B2 ACBD4 TTC28 LRRC20
ZDHHC7 SAMD8 EIF3M ADI1 WDR89 API5 PER2 BCDIN3D STMP1 FAM234A CCDC14 MTMR14 HMOX2 HEXB UQCR11 IRS2 PRPF8 ZBTB43 RNASEK NT5C2 DYRK2 PRKCE DAZAP2 GUCY1B1 FDPS
EIF5A WDR45 RAB11A GNA11 SRGAP1 RPL35A DRC9 WDR55 CHLSN TCP11L2 STING1 STX16 NFAT5 ABHD16A MAPK14 UCP2 METTL16 FAAP24 CEP89 PDK3 CDK20 NCOA1 EIF4G1 TNFRSF12A SMIM26
POLR2J2 DCAF10 SRI ITGB3BP EFCAB7 FZD1 HSD17B11 PLCD3 MRPL40 NCK1 LAPTM4B CHMP7 CDT1 FCGRT CDK11A ZNF721 SFT2D2 PIGG LARS2 FKBP9 ARHGAP17 RPS10-NUDT3 RPS10 H3C12 MTX1
YWHAH SLC25A30 LRRC8A KYAT1 UTP6 MAPRE2 PSMA4 TPGS2 B3GALNT2 EIF2AK1 BET1 RAB15 KNL1 AGXT2 PSMG3 PTGES2 TCOF1 VPS13A TBCA ZNF510 SARAF FBXW9 PJA2 NAE1 ITGA3
HMOX1 ELF4 TOP6BL THAP8 TAX1BP3 EMC6 CDC14B COPS7B GLRX5 PRKAB2 CHD1L WDR59 SLC38A1 OGDH ERGIC3 CDK11B RBM17 BNC2 IL1RAP C2CD5 XPNPEP1 EEF2KMT CCZ1B ZNF408 ARHGAP1
GAMT SAPCD2 PKN3 NOCT CCDC117 PRMT5 MED13L THBS3 POLE2 H3C4 SLX9 TAB1 PARP2 MED9 ADORA2B H2BC15 H2AC15 DNAJC14 CFLAR DRAP1 C11orf68 SPATS2 CCDC74A NSMCE1 RMND1
PNPLA6 DCPH1 SNRNP25 POLR3K PLIN2 CCDC9 NDUFS5 HPS6 GALNT1 ZNF100 KCTD5 SNTB1 SEC61G USP39 NRP2 NAA25 ANKLE2 SHC1 NDUFB10 UXS1 RNF19B MED11 MATCAP2 RAB20 SMTN
BECN1 BCOR H2AC8 GMPPB OSBPL1A NUP50 BTG3 CDKN3 ZNF561 LMNA KIF3B SH3RF2 NXN SIL1 FRA10AC1 ASB8 CIZ1 NDUFAB1 LONP1 CATSPERD NBDY TRPM7 GAS2L1 MYNN YIF1B
OSBPL11 DMAP1 STRN3 NMNAT1 LZIC GEM CTTN PPP2R2D MTRNR2L9 TRMT10C RLIM ADH5 RAN APAF1 NDST2 CFAP36 MT2A ENDOV TBC1D22A GNAI2 ZFYVE21 XRCC3 NNMT HIRA HECTD1
